scara5
Homo sapiens, Harmonizome dataset GeneRIF Biological Term Annotations

scavenger receptor class A, member 5.  (NCBI Entrez Gene Database, 286133)

Set type: biological term
Association: gene-biological term associations from literature-supported statements describing functions of genes
Measurement: association by literature curation

Genes (7):
DKK1, MMP7, PROK1, SCARA3, SCARA5, SFRP4, ZNF592
